BIOCARTA_RB_PATHWAY
Homo sapiens, MSigDB 2026.2.Hs, BioCarta pathways

RB Tumor Suppressor/Checkpoint Signaling in response to DNA damage. Cell cycle checkpoint controls at the G1 to S transition and the G2 to M transition prevent the cell cycle from progressing when DNA is damaged. The ATM protein kinase detects DNA damage and in response to this activates DNA repair factors and inhibits cell cycle progression. Two of the proteins that ATM phosphorylates in response to DNA damage are the tumor suppressor p53 and the checkpoint kinase chk1. In turn, the tumor suppressor p53 interacts with p21 to block the activity of cdk2 (cyclin dependent kinase 2) preventing passage from G1 to S phase and harmful replication of damaged DNA. One of the targets of cdk2 is the Rb gene product, another tumor suppressor. When dephosphorylated, Rb interacts with E2F transcription factors and prevents transcription of genes required for progression through the cell cycle. When phosphorylated by cell cycle dependent kinases like cdk2 and cdk4, Rb no longer interacts with E2F and the cell cycle proceeds through the G1-S checkpoint. DNA damage also regulates the G2-M phase transition by acting on the cell cycle regulator cdc2.

Members (13):
- YWHAH (tyrosine 3-monooxygenase/tryptophan 5-monooxygenase activation protein eta)
- CDC25C (cell division cycle 25C)
- TP53 (tumor protein p53)
- CDC25B (cell division cycle 25B)
- CDC25A (cell division cycle 25A)
- RB1 (RB transcriptional corepressor 1)
- MYT1 (myelin transcription factor 1)
- CDK4 (cyclin dependent kinase 4)
- CDK1 (cyclin dependent kinase 1)
- CHEK1 (checkpoint kinase 1)
- CDK2 (cyclin dependent kinase 2)
- WEE1 (WEE1 G2 checkpoint kinase)
- ATM (ATM serine/threonine kinase)
